# biotin binding (GO:0009374)

Organism: Homo sapiens
Source: miEAA, GO Annotations indirect mature

microRNAs (42):
hsa-miR-1224-3p, hsa-miR-125a-5p, hsa-miR-1306-5p, hsa-miR-146a-3p, hsa-miR-155-5p, hsa-miR-15b-3p, hsa-miR-203b-3p, hsa-miR-204-5p, hsa-miR-211-5p, hsa-miR-218-5p, hsa-miR-2276-5p, hsa-miR-26b-5p, hsa-miR-335-5p, hsa-miR-3620-3p, hsa-miR-3691-3p, hsa-miR-4287, hsa-miR-4326, hsa-miR-4469, hsa-miR-4539, hsa-miR-455-5p, hsa-miR-4685-3p, hsa-miR-4767, hsa-miR-486-5p, hsa-miR-5193, hsa-miR-5196-3p,
hsa-miR-568, hsa-miR-587, hsa-miR-6072, hsa-miR-642a-5p, hsa-miR-6747-3p, hsa-miR-6749-3p, hsa-miR-6752-3p, hsa-miR-6778-3p, hsa-miR-6791-3p, hsa-miR-6829-3p, hsa-miR-6832-3p, hsa-miR-6836-3p, hsa-miR-6870-3p, hsa-miR-6891-3p, hsa-miR-6892-3p, hsa-miR-7152-5p, hsa-miR-8485
